positive regulation of protein metabolic process
Macaca mulatta, Gene Ontology annotations

Any process that activates or increases the frequency, rate or extent of the chemical reactions and pathways involving a protein.

Identifier: GO:0051247
Synonyms: positive regulation of cellular protein metabolic process; positive regulation of cellular protein metabolism; positive regulation of protein metabolism; up regulation of cellular protein metabolic process; up regulation of protein metabolic process; up-regulation of cellular protein metabolic process
Parent terms: is a positive regulation of macromolecule metabolic process; is a regulation of protein metabolic process
Regulates: positively regulates protein metabolic process
Child terms with annotated genes: positive regulation of protein modification process (88); positive regulation of granulocyte macrophage colony-stimulating factor production (10); positive regulation of lymphotoxin A production (1); positive regulation of translation (101); positive regulation of protein catabolic process (154); positive regulation of proteolysis (42); positive regulation of hemoglobin biosynthetic process (5); positive regulation of amyloid precursor protein catabolic process (17); positive regulation of glycoprotein metabolic process (12); positive regulation of protein maturation (17); positive regulation of amyloid fibril formation (3)
Aspect: biological process
Further genes annotated only to more specific terms: 376
Evidence codes: IEA electronic annotation; ISS sequence or structural similarity

Genes annotated directly (1):
- TGFB1 (transforming growth factor beta 1): involved in, IEA; ISS

Genes annotated directly: involved in, IEA (24):
RHBDD1, CHRNA7, MAPK7, EIF4G1, BAG2, FMR1, PTK2B, IL15, KLF4, UHRF1, MAPK8, TRAF7, LRRK2, INHBA, MTOR, AGER, LOC717517, KLF2, WNT7A, TRIM32, APP, CSF1, WFS1, ABCA2
